Organism: Dictyostelium discoideum
Source: Gene Ontology annotations
Aspect: molecular function
Evidence codes: IBA biological aspect of ancestor; IEA electronic annotation

Genes annotated directly (1):
- kynu (L-kynurenine hydrolase): enables, IEA; IBA

GO term: kynureninase activity
Catalysis of the reaction: L-kynurenine + H2O = anthranilate + L-alanine + H+. Also acts on 3'-hydroxykynurenine and some other (3-arylcarbonyl)- alanines.
Identifier: GO:0030429
Parent terms: is a hydrolase activity, acting on carbon-carbon bonds, in ketonic substances
